# Hyperuricemia

Organism: Homo sapiens
Source: Enrichr library GeDiPNet 2023
Set type: genes associated with a disease
Resource: http://gedipnet.bicnirrh.res.in/

Genes (53):
- ABCG2 (ATP binding cassette subfamily G member 2 (JR blood group))
- ACAT1 (acetyl-CoA acetyltransferase 1)
- ALDH16A1 (aldehyde dehydrogenase 16 family member A1)
- ALDOB (aldolase, fructose-bisphosphate B)
- ALMS1 (ALMS1 centrosome and basal body associated protein)
- APLN (apelin)
- BAZ1B (bromodomain adjacent to zinc finger domain 1B)
- BCAS1 (brain enriched myelin associated protein 1)
- CLDN16 (claudin 16)
- DPEP1 (dipeptidase 1)
- EIF2AK3 (eukaryotic translation initiation factor 2 alpha kinase 3)
- ETV5 (ETS variant transcription factor 5)
- FBP1 (fructose-bisphosphatase 1)
- G6PC1 (glucose-6-phosphatase catalytic subunit 1)
- GNAS (GNAS complex locus)
- HMBS (hydroxymethylbilane synthase)
- HMGCL (3-hydroxy-3-methylglutaryl-CoA lyase)
- HNF1B (HNF1 homeobox B)
- HNF4A (hepatocyte nuclear factor 4 alpha)
- HPRT1 (hypoxanthine phosphoribosyltransferase 1)
- IGF1R (insulin like growth factor 1 receptor)
- KCNQ1 (potassium voltage-gated channel subfamily Q member 1)
- KCNQ1-AS1 (KCNQ1 antisense RNA 1)
- LRIG1 (leucine rich repeats and immunoglobulin like domains 1)
- LRP2 (LDL receptor related protein 2)
- MUC1 (mucin 1, cell surface associated)
- MYC (MYC proto-oncogene, bHLH transcription factor)
- NFAT5 (nuclear factor of activated T cells 5)
- NFATC1 (nuclear factor of activated T cells 1)
- PFKM (phosphofructokinase, muscle)
- PHKA2 (phosphorylase kinase regulatory subunit alpha 2)
- PHKG2 (phosphorylase kinase catalytic subunit gamma 2)
- PPARG (peroxisome proliferator activated receptor gamma)
- PRPS1 (phosphoribosyl pyrophosphate synthetase 1)
- REN (renin)
- RREB1 (ras responsive element binding protein 1)
- SARS2 (seryl-tRNA synthetase 2, mitochondrial)
- SEC61A1 (SEC61 translocon subunit alpha 1)
- SFMBT1 (Scm like with four mbt domains 1)
- SH2B1 (SH2B adaptor protein 1)
- SIPA1L3 (signal induced proliferation associated 1 like 3)
- SLC22A12 (solute carrier family 22 member 12)
- SLC25A26 (solute carrier family 25 member 26)
- SLC2A9 (solute carrier family 2 member 9)
- SLC37A4 (solute carrier family 37 member 4)
- SLC5A8 (solute carrier family 5 member 8)
- TMEM171 (transmembrane protein 171)
- TNFRSF11A (TNF receptor superfamily member 11a)
- TNFRSF11B (TNF receptor superfamily member 11b)
- UMOD (uromodulin)
- VEGFA (vascular endothelial growth factor A)
- WDR72 (WD repeat domain 72)
- XDH (xanthine dehydrogenase)
